Organism: Caenorhabditis elegans
Source: Alliance of Genome Resources disease annotations
Further genes annotated only to more specific terms: 367
Evidence codes: IEA electronic annotation

Associated genes (7):
- aos-1 (SUMO-activating enzyme subunit aos-1): implicated via orthology, IEA based on Aos1 (Dme)
- apx-1 (Anterior pharynx in excess protein 1;Delta-like protein;EGF-like domain-containing protein): implicated via orthology, IEA based on Delta (Dme)
- cone-1 (Protein CASP): implicated via orthology, IEA based on ct (Dme)
- folt-1 (Folate transporter 1): implicated via orthology, IEA based on SLC19A1 (Hsa)
- gei-17 (E3 SUMO-protein ligase gei-17): implicated via orthology, IEA based on Su(var)2-10 (Dme)
- uba-2 (SUMO-activating enzyme subunit uba-2): implicated via orthology, IEA based on Uba2 (Dme)
- ubc-9 (SUMO-conjugating enzyme UBC9): implicated via orthology, IEA based on lwr (Dme)

Disease: hematologic cancer
An organ system cancer located in the hematological system that is characterized by uncontrolled cellular proliferation in blood, bone marrow and lymph nodes.
Identifier: DOID:2531
Synonyms: blood cancer; hematological malignancies; hematological malignancy; hematological tumors; hematologic malignancies; hematologic malignancy
Parent terms: is a organ system cancer; is a Hematologic Neoplasms
Child terms with annotated genes: lymphoma (250); leukemia (287); bone marrow cancer (226); myeloid sarcoma (2)
